# Glycogenosis, Type IV. Amylopectinosis, Anderson Disease

Organism: Homo sapiens
Source: SMPDB, Enrichment Map gene sets

Genes (4):
- GPI (glucose-6-phosphate isomerase)
- HK1 (hexokinase 1)
- GUSB (glucuronidase beta)
- UGT8 (UDP glycosyltransferase 8)

Identifier: SMP0120618
